microRNA set: GO0000080 g1 phase of mitotic cell cycle
Species: Mus musculus
Database: miEAA, miRWalk GO mature

microRNAs (3):
mmu-miR-124-3p, mmu-miR-190a-5p, mmu-miR-340-5p
